Relations of Homo sapiens PDCD1LG2 in curated interaction databases, through Pathway Commons

PDCD1LG2 interacts with ALCAM (BioGRID) [PMID 33961781]; ATP6V0C (IntAct/BioGRID) [PMID 32296183]; AUNIP (BioGRID) [PMID 33961781]; CD274 (IntAct) [PMID 20587542, 28813410]; ERMP1 (IntAct/BioGRID) [PMID 32296183]; FUT8 (BioGRID) [PMID 33961781]; GALNT15 (IntAct/BioGRID) [PMID 32296183]; GPR37L1 (IntAct/BioGRID) [PMID 32296183]; ITCH (BioGRID) [PMID 35638972]; ITM2B (BioGRID) [PMID 33961781]; KTN1 (IntAct/BioGRID) [PMID 32296183]; LGALS3 (BioGRID) [PMID 33961781]; LRP10 (IntAct/BioGRID) [PMID 32296183]; MFSD6 (IntAct/BioGRID) [PMID 32296183]; MTERF3 (BioGRID) [PMID 33961781]; NCR3LG1 (BioGRID) [PMID 33961781]; PCDH1 (BioGRID) [PMID 33961781]; PDCD1 (BIND/IntAct/BioGRID) [PMID 12893276, 20587542, 23417675]; PODXL2 (BioGRID) [PMID 33961781]; RAB35 (BioGRID) [PMID 33961781]; RAB4A (BioGRID) [PMID 33961781]; RUSF1 (IntAct/BioGRID) [PMID 32296183]; SBDSP1 (BioGRID) [PMID 33961781]; SLC35C2 (IntAct/BioGRID) [PMID 32296183]; SLC38A1 (IntAct/BioGRID) [PMID 32296183].
PDCD1LG2 interacts with SLC38A7 (IntAct/BioGRID) [PMID 32296183]; SLC39A11 (BioGRID) [PMID 33961781]; SLC41A2 (IntAct/BioGRID) [PMID 32296183]; SLC7A1 (IntAct/BioGRID) [PMID 32296183]; SMIM3 (IntAct/BioGRID) [PMID 32296183]; TAS2R10 (IntAct/BioGRID) [PMID 32296183]; TMEM147 (IntAct/BioGRID) [PMID 32296183]; TMEM218 (IntAct/BioGRID) [PMID 32296183]; TMEM239 (IntAct/BioGRID) [PMID 32296183]; TMEM97 (IntAct/BioGRID) [PMID 32296183]; TNFSF9 (BioGRID) [PMID 33961781].